Organism: Saccharomyces cerevisiae S288C
Source: Saccharomyces Genome Database phenotype annotations

Genes whose perturbation gives this phenotype (5):
- BUD2 (GTPase-activating protein BUD2): null, homozygous diploid, HU-induced filamentous growth PMID:16240455
- RSR1 (Ras family GTPase RSR1): null, homozygous diploid, HU-induced filamentous growth PMID:16240455
- SHE4 (She4p): null, homozygous diploid, HU-induced filamentous growth PMID:16240455
- SRV2 (adenylate cyclase-binding protein): null, homozygous diploid, HU-induced filamentous growth PMID:16240455
- BNI1 (formin BNI1): null, homozygous diploid, HU-induced filamentous growth PMID:16240455

Phenotype: budding pattern: abnormal (hydroxyurea)
Parent terms: is a budding pattern: abnormal
